# inositol phosphate metabolic process

Organism: Homo sapiens
Source: Harmonizome dataset GO Biological Process Annotations 2023
Set type: biological process
Association: gene-biological process associations from curated gene annotations
Measurement: association by literature curation

The chemical reactions and pathways involving inositol phosphate, 1,2,3,4,5,6-cyclohexanehexol, with one or more phosphate groups attached. (Gene Ontology, GO_0043647)

Genes (23):
FGF2, INPP4A, INPP4B, INPP5A, INPP5B, INPP5J, IP6K1, IP6K2, IP6K3, IPMK, IPPK, ITPKA, ITPKB, ITPKC, MINPP1, NUDT11, NUDT3, NUDT4, NUDT9, OCRL, PPIP5K1, PPIP5K2, SYNJ1

Link: http://amigo.geneontology.org/amigo/term/GO_0043647
